# ZBED4 (zinc finger BED-type containing 4)

Organism: Homo sapiens
Source: ChEA3 tissue library, retina
Content: genes co-expressed with the factor in samples of this tissue

Co-expressed genes (300):
PRR14L, DGCR8, BRD1, MORC2, LTN1, ZCCHC14, HIC2, DCAF7, ILF3, ELAVL1, MTCL2, LSM14B, ZNF749, MYO9B, SCAF4, HIRA, CRKL, DIDO1, MED1, CCDC117, CERK, MCM3AP, EWSR1, CREBBP, TTC28,
MTMR4, MIDN, PLCG1, ZNF280C, TTI1, DNMT3B, BRME1, TNRC6A, TGIF2, PHF6, ADNP, USP43, MEX3C, RALGAPA2, E2F1, RALGAPB, NUP50, JADE3, ZSWIM4, CSNK2A1, SPECC1L, ANO8, NONO, RTL6, SRRD,
SCML2, AMER1, TAF4, RNF24, SREBF2, BRWD3, ACLY, PCNT, YPEL1, USP22, HCFC1, ZNF845, ZNF324, CASK, SUGP2, MED12, RBMX, HDX, OGT, NUP62, NCOA5, ANKFY1, IRGQ, DOT1L, SSH2,
YWHAE, BCORL1, NINL, FOXK2, GREB1L, UBTF, CYTH2, KMT2B, PAXBP1, SON, PLAGL2, MPRIP, NALF2, MED14, SPIN4, MIEF1, HMGXB4, KANSL1, PITPNB, GOLGA2P7, KHSRP, RGL4, KCNS1, ZNF551, KDM6A,
GRIN2D, DERL3, CBX2, LL22NC03-80A10.6, ASXL1, ZNF550, PREX1, PHF21B, GGT7, PKNOX1, ZNF711, RBM39, THOC2, HMGB3, DYNC1LI2, ARHGAP35, SAMD1, RAB11FIP1P1, NUDT11, SF3A1, ZNF69, ACACA, OCRL, TOP3B, MUM1,
DLGAP4, HUWE1, STAU1, AP2B1, MYH10, STX16-NPEPL1, RBM12, HNRNPL, TMEM121B, KIAA0753, ZNF443, MAU2, SRSF1, CCDC188, ZNF146, JPT1, DOCK11, TNPO2, RBFOX2, RAE1, RBM41, C21orf91, DNAAF9, XRN2, GNAS,
MBD1, EP300, TBC1D16, RANBP1, CTA-246H3.11, CNOT1, CRAMP1, IGLV5-52, LIG1, TMSB15B, ZNF592, GRB2, TEX14BP, IGF2BP2, CYP2D6, LL0XNC01-116E7.1, RP11-420K14.6, TP53BP1, ZNF586, TMSB15A, NUP62CL, SRSF6, USP9X, KMT5C, DLG3,
CCT8, ZNF507, PBX4, CTPS2, ZKSCAN2, BRPF3, SHD, MAP4K4, MID1, USP7, LRRC37A4P, ZNF528, MAGED4, MAST2, PTPRS, PSMD11, C18orf54, MSL1, HEATR6, INSM1, SMC1A, SLC7A3, C19orf12, GMIP, SAFB,
MEX3B, EIF3L, ATRX, PI4KAP2, ZNF473, RTL10, SS18L1, UBE2G1, RPRD1B, NOVA2, ESF1, SPRY3, SRRM2, CTC-325H20.7, LPAR2, ZIC3, CD24, RP11-15H20.8, CACNG4, ZNF878, NOP9, ONECUT2, PMEPA1, PCBP2, ZNF8-ERVK3-1,
CDH2, HDHD5, CNTROB, NIPSNAP1, YWHAB, IGF2BP1, ZNF587B, ARPP19, CPXM1, FBN3, BNIP3P26, LIG3, CDH20, GPR173, TYMS, JPT2, TTC3, ZNF887P, HDAC6, AC008746.5, RADX, MAPK1, HCN4, MAZ, SMARCD1,
EXOC7, ZNF646, YWHAQ, DCTN5, H2BW2, CMIP, MEX3D, GABPA, ZNF738, ZNF260, NFATC2IP, OLIG2, DCX, UBE2O, ZNF417, BLTP2, CHD3, PAFAH1B1, ZMYM3, FGD1, MAGED4B, SIN3B, NEURL4, NCAN, PDPR,
SUMO2, ZBTB14, SNRNP70, XRCC6, DSTNP1, POLR3F, GSTM3P1, PANK2, ZNF137P, NCBP3, MED13, LZTR1, EDC3, MBTD1, PJA1, DPY19L3, SOX12, KDM6B, MAPRE1, PI4KAP1, SMARCA4, ZC3H4, RIBC2, WASF1, ZNF337
